Radioulnar Synostosis with Amegakaryocytic Thrombocytopenia 2
Homo sapiens, Rat Genome Database disease ontology annotations

Identifier: DOID:9007517
Synonyms: MECOM-ASSOCIATED SYNDROME; MECOM-RELATED CONDITION; RUSAT2
Parent terms: is a Radioulnar Synostosis with Amegakaryocytic Thrombocytopenia
Evidence codes: IAGP association of genotype and phenotype

Genes annotated directly (2):
- CAV1 (caveolin 1): IAGP from ClinVar PMID:25741868
- MECOM (MDS1 and EVI1 complex locus): IAGP from ClinVar; IAGP from OMIM; IAGP from ClinVar PMID:17576681; 2 more
